cranial neural crest
Danio rerio, ZFIN single-gene phenotypes, by affected structure or process

Neural crest that is part of the head.

Identifier: ZFA:0001194
Parent terms: is a neural crest
Child terms with annotated genes: trigeminal neural crest (1); neural crest midbrain (1); neural crest hindbrain (2); mandibular neural crest (1); migratory cranial neural crest (5); cranial neural crest cell (34)
Aspect: zebrafish anatomy

Genes whose perturbation gives this phenotype (24):
- alx1 (ALX homeobox 1): (physical object quality) WT + MO1-alx1 ZDB-PUB-121019-16; (physical object quality) ba2Tg + MO1-alx1 ZDB-PUB-121019-16
- arl6ip1 (ARL6 interacting reticulophagy regulator 1): (decreased size) AB + MO1-arl6ip1 + MO4-tp53 ZDB-PUB-120326-14; (decreased size) AB + MO1-arl6ip1 ZDB-PUB-120326-14
- chd7 (chromodomain helicase DNA binding protein 7): (has fewer parts of type cranial neural crest cell) y1Tg + MO1-chd7 ZDB-PUB-120301-9; (disorganized) y1Tg + MO1-chd7 ZDB-PUB-120301-9
- cxcr4a (C-X-C motif chemokine receptor 4a): (filopodium decreased length) vu234Tg + MO2-cxcr4a ZDB-PUB-150122-3
- cygb1 (cytoglobin 1): (decreased amount) cygb1<sud20/sud20> (RW) ZDB-PUB-201229-21; (decreased distribution) cygb1<sud20/sud20> (RW) ZDB-PUB-201229-21
- disc1 (DISC1 scaffold protein): (increased size) WT + MO3-disc1 ZDB-PUB-090706-20; (increased size) WT + MO4-disc1 ZDB-PUB-090706-20
- dlx2a (distal-less homeobox 2a): (apoptotic) WT + MO2-dlx2a ZDB-PUB-071227-20
- eif3ba (eukaryotic translation initiation factor 3, subunit Ba): (neural crest cell development disrupted) eif3ba<la024215Tg/la024215Tg> ZDB-PUB-130710-52
- esf1 (ESF1 nucleolar pre-rRNA processing protein): (decreased amount) esf1<ouc4/ouc4> (TU) ZDB-PUB-180804-5; (decreased amount) esf1<ouc3/ouc3> (TU) ZDB-PUB-180804-5; (decreased amount) esf1<ouc5/ouc5> (TU) ZDB-PUB-180804-5
- fscn1a (fascin actin-bundling protein 1a): (neural crest cell migration process quality) fscn1a<zd1011/zd1011> ZDB-PUB-150122-3; (filopodium decreased amount) fscn1a<zd1012/zd1012>; vu234Tg ZDB-PUB-150122-3; (filopodium decreased length) fscn1a<zd1012/zd1012>; vu234Tg ZDB-PUB-150122-3; 1 more
- gad1b (glutamate decarboxylase 1b): (increased distribution) WIK + MO1-gad1b ZDB-PUB-180913-8
- hdac4 (histone deacetylase 4): (medial region has fewer parts of type cranial neural crest cell) ba2Tg + MO1-hdac4 + MO2-hdac4 ZDB-PUB-120611-1; (morphology) ba2Tg + MO1-hdac4 + MO2-hdac4 ZDB-PUB-120611-1; (antero-ventral region lacks all parts of type cranial neural crest cell) AB + MO1-hdac4 + MO2-hdac4 ZDB-PUB-120611-1
- hmgcs1 (3-hydroxy-3-methylglutaryl-CoA synthase 1 (soluble)): (neural crest cell differentiation process quality) hmgcs1<vu57/vu57>; vu234Tg ZDB-PUB-170708-5
- hspg2 (heparan sulfate proteoglycan 2): (neural crest cell differentiation disrupted) zf678Tg + MO4-hspg2 ZDB-PUB-210309-5; (neural crest cell differentiation disrupted) co26Tg + MO4-hspg2 ZDB-PUB-210309-5
- lbh (LBH regulator of WNT signaling pathway): (disorganized) ir937Tg + MO2-lbh ZDB-PUB-140923-26
- mecom (MDS1 and EVI1 complex locus): (increased amount) mecom<co1005/co1005>; ba2Tg/ba2Tg ZDB-PUB-220225-2; (chromatin remodeling decreased process quality) mecom<co1005/co1005>; ba2Tg/ba2Tg ZDB-PUB-220225-2
- myf5 (myogenic factor 5): (decreased amount) AB + MO1-myf5 ZDB-PUB-130905-15; (chondroblast decreased amount) AB + MO1-myf5 ZDB-PUB-130905-15
- nrp2b (neuropilin 2b): (neural crest cell development disrupted) nrp2b<pku418Et> ZDB-PUB-130710-52
- pard3ab (par-3 family cell polarity regulator alpha, b): (condensed) pard3ab<fh305/fh305>; ml2Tg; vu234Tg ZDB-PUB-140819-6; (condensed) pard3ab<fh305/fh305> ZDB-PUB-140819-6
- pax3a (paired box 3a): (morphology) WT + MO3-pax3a ZDB-PUB-080422-3
- prdm16 (PR domain containing 16): (chromatin remodeling decreased process quality) prdm16<co1006/co1006>; ba2Tg/ba2Tg ZDB-PUB-220225-2
- rptor (regulatory associated protein of MTOR, complex 1): (cell death increased occurrence) rptor<au93/au93>; y1Tg (AB) ZDB-PUB-240322-2
- zic2a (zic family member 2 (odd-paired homolog, Drosophila), a): (mislocalised dorsally) WT + MO3-zic2a ZDB-PUB-130610-54
- zic2b (zic family member 2 (odd-paired homolog, Drosophila) b): (mislocalised dorsally) WT + MO2-zic2b ZDB-PUB-130610-54

Further genes annotated to more specific terms (32):
gli1 foxh1 disp1 foxe1 tdgf1 gli2a tln1 cep41 mafba dzip1 tp53 hcfc1b wnt9a prickle1a lrp5 prickle1b ip6k2a zfhx4 yap1 polr1a LOC101883808 vgll2a pbx4 wnt11f2 pappa2
tapt1b vwa1 b4galt7 tcf7l1a med13b specc1lb gldc
